# ZNF680

Organism: Homo sapiens
Source: Harmonizome dataset JASPAR Predicted Human Transcription Factor Targets 2025
Set type: transcription factor
Association: target gene-transcription factor associations predicted using known transcription factor binding site motifs
Measurement: association by computational motif search

zinc finger protein 680.  (NCBI Entrez Gene Database, 340252)

Genes (2500):
NME8, HLA-F, H4C15, CT45A8, MESP2, H3C7, TYRO3, ARHGEF7, OR13A1, SLCO1B1, OR51I2, SULT1C4, EIF3F, RNASE3, H2BC4, CT45A7, OR4C12, SLC38A1, CT45A10, PRKD2, BUB1B-PAK6, TRIM49D2, MRPS17, ZNF546, CCDC70,
IDS, CD200R1, EFCAB13, MLC1, GRIK5, H2AC11, PRDX1, AKR1B10, BPNT1, OR9Q2, CTSV, KRTAP16-1, ARTN, AZIN2, FCGBP, WFDC11, MMP12, CPA4, ATAT1, OR2AP1, DPY30, SRI, OR12D3, TAS2R9, STEAP4,
BCL11B, KRTAP19-7, CR2, MPZ, OR52N5, CDR2, HSD3B2, CRLF2, OR13C5, RNF141, PDHX, RAP1A, CHRNG, PPAN-P2RY11, CDH19, EIF2S3B, SLC39A13-AS1, LYZL1, STOML3, OR2T10, H2BC14, MMAB, ALDOB, RFTN2, GEMIN4,
FAM25G, OR51A4, OR10X1, CAPN2, GNAO1, OR13C3, TRIQK, NUBP2, TOM1L1, SCGB2A1, OR10G4, ANTXR2, IBSP, COPS3, BAZ2B, THAP6, IRAK3, ATP6V1B2, OR13C2, OR1G1, FCGR2B, FCGR2C, SLPI, ENTHD1, IGFL3,
PAFAH1B1, VSIG4, TRIM39-RPP21, NUMB, PIKFYVE, IMPG2, RESP18, SMLR1, RNASE2, LSMEM1, OR52E2, TIA1, ARGFX, OR52B2, KRTAP9-7, BTN3A2, PCDHGB6, OR4S2, PIK3C2A, NUCB2, CHAMP1, CDH17, TRPC7, OR6S1, ASIC5,
SMIM26, NBPF19, OR1L4, TARS1, SPACA3, SYT12, PM20D1, OR5P2, TRAM1L1, CD44, SCIN, WNK3, CLEC1B, JCHAIN, GANC, SSR1, ABCB9, MYOM1, GSTA3, HTR3E, RAB40A, BRIP1, OR5W2, TACR1, NELL1,
IDO2, IFNK, GDNF, LETM2, SLC48A1, SPATS2L, TARP, SEMG1, LRRK2, COL4A5, GRAP2, OR2B8, TAL1, TNFSF11, BTN3A3, FMNL1, KLHL20, HLA-DQB2, VAMP7, ARL17B, NXT2, KCNK10, OR2S2, TAS2R38, OR51A2,
BAAT, UXT, SHOC2, RNLS, SPRR2E, DYDC2, CCDC51, KRTAP5-2, OR5F1, PITRM1, RAB33B, OR2B3, CMC4, LILRB1, CFAP157, DDX20, OR8K5, TSLP, PXDNL, ZNF679, FBF1, VLDLR, RSPH4A, HEXB, CDC42SE1,
COX7A2, IL26, OR51B4, SULF1, SCN8A, CLDN12, OR10W1, OR9A2, OR10V1, CD81, C1GALT1C1, OR51G1, MMAA, LRRC4C, CACNA1C, OR6T1, SF3B1, OR4P4, TENM3, BRINP3, VRTN, ABCD4, PLSCR2, TGIF2LY, TGIF2LX,
IL15, OR56A4, CLDN2, OR5B21, A4GNT, LRRC55, CFHR4, AGMO, CTXN3, OR2A2, NLRP2B, DTD1, SOS1, EPC1, DCDC1, TUSC3, ZFAND1, ERP27, GRM3, FPGT-TNNI3K, CHAC2, CPB2, DZANK1, VCAN, ERC2,
LY6S-AS1, LGALS13, TLR8, NXF2B, NAB1, OR5K3, MED12, PRR16, TCEAL6, PLK1, SPIRE2, GALNT15, PDGFD, TCP11X2, LIPH, PTPRC, TMC3, NME7, BLZF1, ZNF391, LRRC30, ZSCAN5A, PRH2, ZIM3, TMCO2,
OR10D3, NODAL, H3-3A, ITGB5, DLC1, NKIRAS2, ARHGEF6, OR5AP2, PLEKHM2, ELMO2, EHF, OR5K1, ATG13, TSBP1, KRTAP20-2, PARP8, CT45A5, ZBED1, DHRSX, CD99, PRAMEF26, CSRP1, TMEM242, DDI2, KLRC2,
SCG2, CBLN4, ERICH2, FLG2, WFDC9, SPATA31D1, PCNX4, SLAMF1, ATP6V1H, TPO, NRAS, TAS2R31, VPREB3, HRNR, RAB9B, CCL13, KRTAP9-2, NANOS3, FLVCR2, CXCL10, DAD1, CCDC73, SLC13A1, NRDE2, FCF1,
AREL1, TRIM26, ST3GAL5, OR52E4, FAM110A, PCDHB11, DIO2, AK2, ZNF790, SLC25A21, OR8G5, MREG, KRTAP20-3, PNISR, MSS51, COL4A6, TXNDC8, FDX2, H2AL3, FAM236C, MOV10L1, MMACHC, FXR1, OCM2, ZNF875,
PRAMEF19, NF2, OR2K2, PCDHB7, CENPQ, MMUT, MCM6, HHIPL2, TMEM209, LRG1, MUC7, OR2G6, CCL24, TMEM233, OR2T1, RARS2, ORC3, OR52D1, TPM3, SLC35C1, PRKAB2, FERRY3, ZNF174, ZSCAN32, FGF7,
PTPN22, RCHY1, RFLNB, RTEL1, CACNA1A, RETN, SLN, PCDHGA3, MDFIC2, KRTAP13-1, OR3A1, ITIH6, OR1N1, POLR2M, CTAGE8, PDE6A, TRIM60, CNGA3, OR10AD1, PRR23D2, ZNF451, AQP12B, NDUFA5, HYLS1, GALNT3,
FYB1, BZW2, OR8D2, NVL, PCDHB9, OR4D6, NUP155, TMEM202, HSD17B6, PCDHA2, SERPINI2, SLC39A10, OR6K2, ARMC1, SOAT2, CLDN8, CLNK, OR10J5, KRTAP19-1, CPEB4, GTF3C3, SLC7A13, MICAL1, OR5V1, EDARADD,
DCAF17, HOMER2, MMRN1, TMPRSS11A, OR5I1, KLHL28, NEK10, RIPK2, PMPCB, RERE, BLK, TINAGL1, SPRED1, CALN1, LELP1, SAA4, OR13C9, PPWD1, L3MBTL1, GADL1, DEFB112, KDELR2, RHBDL2, OR5M11, LLGL1,
ERVW-1, RBM12B, CRISP1, OVCH2, BSX, TEKT1, DYTN, PEMT, OR6C70, LSM5, AVL9, GPR32, RNF115, OR2I1, CD200, TSPO, ASCL4, ATG9B, TRIM38, DNAJC24, CA1, DUSP28, TAS2R7, CEMIP2, KTN1,
CHMP4B, KRTAP9-6, IPCEF1, DDX18, PCDHGA9, TSC1, ABCB1, SRGN, RNF168, SLC16A9, ADGRF4, TSPAN8, DEFB136, SRSF5, VEGFD, TTLL6, FBN2, CALHM6, ADH1A, OR10S1, NAPEPLD, PPDPFL, ZNF770, PRPSAP2, OR10G7,
PMEL, PDCD1LG2, NEBL, UQCRH, HILPDA, CD83, RGPD8, KCNJ1, OR1E2, OR2L8, AGR3, ZFAND6, CASR, CD200R1L, LOC124905743, HNRNPA1L2, PCDH11Y, SERPINB5, TSPAN32, SDSL, PCDHA7, NDUFA2, CTNNA3, ZNF221, MANEA,
HSPA1B, ZNF83, GON4L, BEX3, POLG2, GNPTAB, GFRAL, FAM3C, GOLGA1, OR6K6, NLK, GOLGA8H, SFSWAP, PCDHB4, ST6GALNAC5, KLHL40, H2BC15, DIMT1, KCNAB2, SPANXA2, TTC39C, MLPH, SPANXN4, VWA5A, ZSWIM2,
PCDHA8, KLKB1, OR1S2, COLEC11, BRS3, KMO, CALHM4, APCS, SLC31A2, ITPRID2, ABHD11, ERMN, OR52R1, ANK3, ACTG2, P3H2, FAM13B, MINDY1, PRUNE1, ZNF740, GSTM4, CC2D2A, OR4C5, ZSCAN16, OR6M1,
MGAT4C, CREB3L4, DTX4, CORT, LRRIQ3, PLD3, PPP2R1B, OR2A14, CARD8, TMPRSS2, OR10C1, BMP10, OR2L5, PRL, TG, IFI27, SNRPG, ROBO1, CYGB, MAT1A, NUP88, MXD1, EPCIP, BCS1L, SHOX2,
PDCD1, PAPLN, TGFBR3, ZNF572, MAGEB5, RBM15, NBPF6, SERPINA9, GPHN, ZNF345, FOLH1, OR6B2, VHL, TRIML1, SCYGR8, CEACAM6, IL33, LPL, KIR2DL4, PERP, MYOF, ANKEF1, OR52E6, KIR3DL3, OTOL1,
CLNS1A, WIF1, VN1R1, RPL29, OR4F15, KRT26, PYDC2, ACTL7A, SPATA31D4, SPATA31D3, WARS2, GCGR, NTF3, MAPK8IP1, AMIGO2, BABAM1, HLA-DQA2, ARAF, ART4, YY1, PTGER4, STEAP2, PHF14, PSMC2, TOR1AIP1,
PPIAL4C, MYO1B, OR1R1, DEFB135, SLC5A8, EFCAB5, SPAG11B, DNAJC12, PF4, LGALS14, NCF1, FAM167A, DEFB126, KLHDC10, SCN3A, NTPCR, RABGAP1L, FATE1, OR10T2, SCGB1A1, TRIM48, FHL5, CDK5R2, FRK, RAB37,
FRMD4A, DAPL1, SLC6A17, EEF1AKMT3, FCGR2A, PDPK1, HMHB1, PCDHGA11, BCHE, MAPRE2, CDK11A, TRAPPC3L, OR2T8, TIRAP, NOL6, KRTAP3-2, ALG1L2, RBAK-RBAKDN, PCDHGA2, CRY1, RBCK1, H2BC9, NCKAP1L, OR10A6, TRIP4,
PCLAF, CPHXL2, TNK2, PGAP6, CRYAB, OLFML1, SCLT1, BOLA1, H2AC21, ZC3H13, PIGU, CYP4A11, TAS2R43, WFDC13, WDR77, SDR9C7, KLHL9, C4BPA, SPINK6, HEATR5B, GPATCH11, DNAI7, TAB1, ERCC5, PRKAR1A,
PKN1, SIRAL2, TXK, FXYD6-FXYD2, TAGLN3, MKI67, NAIP, ZNF217, H2AC14, BCL6, MDFI, SELENOF, PHC1, EVI5, HMGN3, ZNF761, MRAS, GATA4, CEP128, TMEM185A, TMT1A, MYH4, EMC10, LINC02762, APOH,
FCRLB, CHCHD1, GALP, CCDC190, PPT2, OR10G2, MTMR2, RAD51AP1, HLA-DRA, GNPDA2, OR13C4, CREG1, OPTN, CCDC3, PRAMEF9, ABHD14A, ARHGAP11A-SCG5, NSRP1, SLC16A12, RPL35A, SELPLG, UQCRB, ABCC6, IQCF3, NEDD9,
OPRPN, DEFB107A, HIF1AN, ARL13A, OR51B2, OR2AG1, ZMYM6, YIPF4, TRIM6-TRIM34, CEBPZOS, CCDC198, AGGF1, TTC29, GSTK1, DCAF8L2, RORA, CHORDC1, PRAMEF18, ANTXR1, RNASE10, STMN3, FASN, PYROXD1, SERPINE3, ZNF780A,
SCAF1, OR8G3, SIPA1L2, HTR3C, ABCG2, LRRC19, BCL2A1, SEMA6A, GPRC6A, MAGEB16, OAS3, CLIC2, NANOS2, RBMXL3, GYPE, CAPN13, PCDHB10, FBXO38, SART1, RBMS3, VNN1, ADGRE2, ATP13A3, LGALS7B, MUC1,
POSTN, LRRC31, PUF60, PATE3, KRTAP2-2, CST7, FCAR, POU4F3, SGPP2, NAA60, IFI44, SLC25A37, CD84, CCKAR, DTNA, OR1D5, KIF20B, GGCT, ING3, MSANTD4, SPOCK1, RPS3A, ZNF229, DDX49, NDNF,
OR7D2, ENAM, RAB18, C1QA, PKD1L3, TNFRSF19, GRINA, MS4A12, GP9, CENPK, ABCA9, OR4E1, DKK2, MAGEB6B, TRIM68, CD33, MTMR9, LRRTM2, GP1BA, OPRD1, IQGAP1, CTDSP1, GZMK, ZNF474, ZNF475,
SFRP4, CCNB1IP1, OR56B1, SMIM20, SLC5A12, WRAP53, CCDC167, CSNK2A2, OR2W1, MST1R, RAB40AL, OR8B4, GJA5, IQCJ-SCHIP1, COLQ, DMPK, HELZ2, MRPS30, PNPLA7, THBS1, IFNE, PCDHB12, AGAP9, TCP11X1, OR12D2,
CEP20, DNAJC8, LARP1B, MSMP, UBN1, FCRL3, NDRG3, ZNF207, HVCN1, METTL25, VSIG10L, SLITRK5, STX3, ST20-MTHFS, TM9SF2, SEC22B, GPR15, DMRTA1, IGSF1, TANK, TMEM217, TMEM217B, POLR3C, HAVCR2, ITK,
CSTA, MRPL30, JADE2, PCDHA5, GABRG1, RTL9, LGALS16, IL3RA, GHSR, HSPB3, CCDC18, CHI3L2, OR51F1, SIRPG, RIPPLY2, SLC11A1, PCDHGA1, HNRNPC, TDP1, GATA3, PGAP4, PPP1R17, TNFRSF11A, KRTAP26-1, TSKU,
DEFB4B, BSPRY, TBL1X, POU2AF1, ITGA7, BLOC1S1, OR5M8, PPP1R9B, SLC14A1, OR4C3, PCDHA6, IDH1, FAM90A10, FAM90A19, ZNF30, MECP2, TPD52L3, PATE1, AREG, ANKS4B, GJB1, DEFA5, PLIN2, ALDH8A1, SYNPR,
DNASE1L3, ERP44, ALCAM, DRC8, SMIM43, PIK3C2G, ANGPT1, RGPD5, OR8D4, PARVB, CRACR2A, DUSP21, PRR20G, SASH1, SPRR2G, OR4D2, ZNF544, S100A1, CYSLTR1, TAAR9, TIMM8A, KRTAP21-1, SPAG8, SLC9C2, TOM1,
RARA, IL22, CAV2, TEX10, DNALI1, SERPINB2, FBXO33, YME1L1, SNAI3, IL18RAP, GOLGA8T, SAA2, CDC42EP3, MAP1LC3A, DDX42, MMP25, ACSBG1, TREML2, RBPJ, TAB2, ZDHHC12, MED30, IQGAP2, YIPF5, SAMD13,
MBOAT4, AADACL4, MSTN, PCDH11X, PRPF6, NOPCHAP1, ECI2, AIPL1, TGFBR1, MYL4, OSGEPL1, SEC14L3, ASB14, LIPC, TEX55, PLPP5, CAPN11, MSRB3, SCNN1G, CREBZF, SLC23A1, STK17B, MYLK3, CD300LD, ARMH2,
SAMD15, DEFB108B, EBLN1, SPZ1, CIROZ, MOCS2, PTMS, OR51S1, SELENOP, KRTAP15-1, MYOCOS, EHD3, CAPN14, OR6A2, ARF5, SHBG, PTTG2, KLHDC1, IL1RAP, MYO1H, OR4L1, MOCS3, RPL26L1, OR4N5, PFKFB1,
HLA-DMB, DSPP, SUGT1, FCGR3B, ASF1A, PCGF5, B3GNT5, NCOA2, HEPACAM2, OR52L1, TNPO3, CKMT1A, CKMT1B, TMEM235, ST6GALNAC6, IRAK4, CRPPA, C3AR1, CACNA2D4, CPLX4, FAM47C, FANCL, SOD1, AHNAK, CNTF,
LMO3, TEDDM1, PHF20L1, CFAP58, SMIM42, STARD8, CNOT3, HDAC2, IL9R, KHDC3L, CFH, SHH, GOLGA8J, CASD1, GPR31, SRBD1, MSANTD3-TMEFF1, CSTB, LANCL1, ARL6, PRSS16, MEI4, OR2J2, MRAP2, CUBN,
EMSY, NSUN4, TNMD, SUPT20H, SPATC1, DEFB114, SLC39A2, LY96, SLC7A8, GPR180, SETMAR, OR10G3, POLR3H, ALG13, FBXW10B, TMEM71, PTHLH, MSRA, RUMY4, OR10G9, BUB1B, SCP2D1, APOA5, TMEM74B, ZNF883,
RNF214, IL1RAPL1, PPEF2, PDCL2, MZT2B, NAT8, KBTBD8, CORO7-PAM16, LYPD8, GSTA4, SMIM11, ITM2C, NUP210L, CMTR1, OPCML, ODAPH, DGKH, DMRTC1, KRT28, CREB3L1, MRPL3, ENPP1, LITAF, CCL3L3, RD3L,
BEST3, RLIG1, VWA7, OR4C46, LGALS3BP, OR5M10, PTPN7, OR1Q1, LCE5A, ALDH6A1, CNTNAP1, GPX6, CSTPP1, ADGRL2, KIFAP3, CSAD, LILRB4, ASGR2, PCDHA9, RAB19, ZBBX, TUBAL3, RGS7BP, GIMAP5, TMEM212,
OR52N4, DGKA, FLG, NUCB1, CARHSP1, TNFSF15, TAF11L12, KANSL3, FER1L5, ATP5PO, CKS1B, SHC1, XYLB, ATP6V0D1, TRIM55, OR52I2, PLCE1, SYF2, DYNC2H1, NF1, IL1B, CD36, IPO11, CRYGB, B3GALT5,
CHD9NB, TRIM49, KIR3DL1, ZNF212, NRBP1, FUT1, LIMS2, ZCCHC12, UGT2A2, GSG1L2, TRMU, STAB2, OR4K14, OAZ3, SERPINA4, SERPINA5, OR8J2, CABCOCO1, KIAA2012, ZFPM1, HRK, NEK4, LIN52, KLK12, CLRN1,
FPGT, PPIA, CLCN4, PNMA8A, MMP7, SPTLC1, PNKD, CASS4, SLC1A3, SPINK1, GPR55, MAGEB3, CASP5, SLC2A12, COL1A2, OAS1, MAP3K8, TEX12, TGM6, CHST6, ILF2, OR10A3, CYRIA, THOC1, KIR2DS2,
LARGE1, ISLR, PLAC8, RELL1, FST, DBF4B, CRYGS, ATF6, UHMK1, ACE2, SPATA31A1, SPATA31A5, SPATA31A6, RPP14, HTD2, VNN2, PLEKHA1, GABPB2, SMIM44, RASAL2, CLEC2D, POLR1E, COL14A1, SLCO2B1, MAP4K2,
AICDA, KIR2DS4, PAQR6, PTPRF, NLGN4X, DOK3, SFI1, PPFIBP1, C1QTNF3, PKD2L2, SFTPA2, P2RY14, ADH7, GLB1L3, CMKLR2, COL21A1, DMAC1, CCDC175, SLC38A4, CD69, ZMYND15, SRGAP2B, IFT81, UBE2NL, CDH15,
ARMCX1, BRF2, CPAMD8, SLFN12, KRTDAP, SEC24A, DSG1, TRIM5, IZUMO1R, OR56A3, KBTBD11, RPAIN, FNDC11, OR1E1, PSMA7, MYRIP, ABHD16A, PLEKHS1, OR1N2, PLPBP, MS4A7, MS4A14, FASLG, TMEM182, SLC67A2,
MYT1L, PPIAL4E, HTR1E, DDX52, HIBADH, OPN1MW3, CHGA, DEFB131B, HCAR2, SPRR3, TMEM185B, SLC6A13, MMP27, VSIG1, H2AZ2, ABCA4, FOXI1, ECEL1, OR2B2, PRAMEF10, PGLYRP3, GHDC, OLAH, MPP2, SNAPC1,
PCDHGB5, GLYAT, CLDN20, OR56A5, TAAR1, MS4A18, OR7G3, GALNTL6, OR4K2, DAAM2, OSGIN1, SVOPL, HCAR3, MINAR1, BAZ2A, ACTR6, PCDHB16, AIFM2, KLHL7, KCNRG, GSDMC, MMP8, CADPS2, GIMAP1, FMN1,
WBP11, KIF14, GNAI2, ADGRL4, OR9G4, CPA5, PPP3CB, TGFB2, ADAM20, TAS2R50, OR5B3, CSMD3, KSR2, SLC35G6, SLC6A4, ATP13A4, GPNMB, BTLA, SERPINB6, DCX, GAA, SETD1A, SLFNL1, AIF1, CHRNB3,
PCDHA4, SDHC, UGT1A5, KLF5, NANOS1, ZFHX4, TBC1D22A, MINDY4B, GUCA1B, KRTAP29-1, CRTAM, ARID4A, USP7, KCTD10, KIF20A, UGT1A4, MAGOHB, XTBD1, AQP9, HAO1, SPDYE8, RBPMS, TUT7, METTL2A, SPATA31F3,
DCSTAMP, ACAP2, OR52B4, SCGB1D4, LONRF3, CEP126, CLDN17, GBA1, TAS2R46, RPL30, TMEM225, SH3GL3, C1QTNF1, TPH1, A2M, ATP2C1, HLA-A, SH3BGRL2, ATP7A, WDR19, OR1L3, NADK2, SLC25A35, KRTAP5-7, KIT,
ERMARD, MNDA, TOGARAM1, ADAMTS12, PTCD3, FGF17, SGTB, HOXA1, GABRP, CDK11B, CD63, COL24A1, SYNGAP1, ARHGEF18, OR56A1, IFIT3, ANKRD42, NPIPB5, ATP5PB, CADM3, AARSD1, CATSPERQ, TP53RK, OR12D1, CHD1L,
NICN1, SSX4, MAGEC1, MS4A2, SNPH, NTNG2, SLC2A14, DIABLO, FPR1, TBX1, ZBTB35, ATP5MC3, ACTN2, PIK3R4, WDR89, SP8, DNAH7, AMTN, YIPF1, PRIM2, CFHR5, CLCA1, RAB43, ZPBP, STMN4,
LCE1B, DSG2, GRAMD1A, SUPT6H, CDC73, SLC35A1, PLCL2, AP2B1, RAG2, TRIM43B, SLC22A8, OR14K1, FAM229B, PSTPIP1, ALKBH1, SLIRP, PHB1, POU2AF2, SLC19A1, PPP1R12B, ASB15, OR14A2, RRAD, DEFB128, GAD1,
CMTM8, DEFB113, CIB4, NDUFV2, FPR2, TYK2, JAM2, TNF, H2BN1, PRKCH, CDK15, PTRH2, OR8H2, SNAP29, CRCP, RBM19, GZMA, CMTM7, ARID4B, WNT5A, RRS1, GPR158, NDRG4, TEX29, MINK1,
SLAMF8, HTR2B, OR2Z1, SERTM2, NRIP1, FBXL18, DCDC2B, STAT2, TAAR5, PSORS1C1, PADI3, RSRC2, KNTC1, H2BC17, SYN2, TBC1D3I, WDR41, SLC26A4, PGBD2, LRRC2, TJAP1, ZNF800, HPCA, SNRNP25, CDK5RAP1,
MYL12A, RHOJ, RGS16, VIM, RIBC1, TTC36, MLANA, F2RL2, GLIPR1L1, CLEC6A, ODF1, KRTAP11-1, HOOK1, CSNK2B, TRIM39, PCSK1, ZAR1, HNF1A, NRSN2, HTN1, ELOC, DPEP3, RXFP2, DCAF11, ARR3,
DDOST, TIGIT, ISY1-RAB43, PTAR1, FANCG, ABHD17B, DYNC1I1, SMUG1, PRSS21, ABHD1, SYK, ERAP2, FGFBP2, CD226, OR2M3, DNAH14, LRRC39, MBD4, OR2D2, CLDN23, PLEKHB1, PLA2G1B, IRAG1, OR11L1, TMPRSS7,
TVP23C-CDRT4, FOXD4, SOX2, OR2Y1, FAM151A, FRAS1, SLITRK6, RAB22A, SPATA31C1, CCDC30, MGP, SIRT4, EEF1AKMT1, SCG5, MYDGF, NOP56, GKN1, CLEC4E, EMX2, CRB2, TARS3, AMBRA1, MOV10, SNX1, CIAO2A,
KLHL27, PGK2, ABCG1, OR4D5, IFIH1, RELN, SLC25A48, LRRC37A3, SDHAF3, MEIOB, CDK5RAP3, TRAF3IP3, PTPRD, RFC5, INPP4A, DDX19A, OLFML2B, PPP3CA, ACCS, SMIM19, FZD9, ZNF426, SHQ1, CLEC1A, CRLS1,
ACCSL, RCCD1, SYNPO2, CCN5, DHRS7, OR6C3, NACA, VIT, RNF11, TMEM156, FBXO16, EPB41L1, OR11H2, OOSP4A, LRTM3, CALCOCO1, MAPT, EGFL7, PALMD, GPR37, ASZ1, RPL32, TERB2, FILIP1L, HBG2,
LEMD3, OR2A5, METTL2B, CNPY3, CNRIP1, APOBEC3B, NPIPB8, OR8B8, CCR6, ANGPTL1, EPYC, ARHGEF19, PSMF1, MAG, ABRAXAS1, ARHGAP11B, TNS1, MTOR, ZNF397, PCDHB3, SLC35D4, PRR14, PPP1R21, DUSP10, STEEP1,
CNDP1, HTR1F, HSPB9, MOG, OR10Q1, MYH7, B3GALT4, ZCCHC18, RNF175, RFX6, ANTXRL, VCF1, CAMKMT, PREPL, MAT2B, PBX2, ZNF490, TFAP2B, STK38L, TBCA, PRAMEF8, OR2J1, GABRB3, CATIP, LOC100996750,
ACTR3B, PON3, SMCP, KRT15, ZP4, URGCP-MRPS24, TNNT3, DUSP13B, ST8SIA5, MRPL47, NDUFB5, FABP12, EIF1AY, VPS33B, AK1, SUCNR1, MARK1, CNBD1, TRPM8, SSX4B, MBTD1, UTP18, ACACA, TADA2A, CCDC163,
CER1, CRY2, PDIA6, DNAJB5, FNDC9, SLC1A7, SYNPO2L, LCE1E, CAPRIN2, SLC2A11, PHEX, SPC25, HERC2, GOLGA6D, GOLGA6B, ADO, RSL24D1, LRRTM3, OR10G6, GLMP, CHRD, PLA2G15, SLC30A10, LMOD3, SEPTIN7,
POPDC2, CLEC4C, AKT1, FILIP1, ACOT9, GCG, SAP30BP, RECQL5, ADM, TEX36, SERPINB8, CRHBP, ASCL3, TLCD4, N4BP1, PAIP2B, BEST1, GPR88, RP1L1, HNRNPCL4, SSX5, TEX50, CCL7, SCAMP3, COPS5,
RAB13, RCE1, LOC107985101, MRPL49, FAU, KIAA0319, SRRM5, UNC93A, UTP23, PCDHGA4, TAS2R20, ZNF185, LIMS1, MIA3, U2AF1L4, TOP3B, MGAM, PDHA2, SLFN5, GHRL, SLC1A4, AUP1, HTRA2, RHOBTB2, FAM246C,
CHCHD5, OSBPL10, OR11H6, HEPHL1, BCL11A, MTRF1, YJU2B, ZNF816-ZNF321P, ZNF816, EFR3A, CAV3, HNRNPCL3, OR5H1, CWF19L1, PSMB5, KDM4D, CWC15, SNX12, GPR19, LGALS9C, ERVMER34-1, HAPLN2, PRKG2, NME1-NME2, PPBP,
KLRC4-KLRK1, KLRC4, UGT2B10, PLA1A, FUCA2, NOXRED1, RWDD2B, RYBP, CLN5, KLK2, BHMT, SSX7, ARMCX4, MATR3, PKIG, MYO1A, GYPC, DNAH1, SPATA24, LTB4R, CIDEB, TSHR, SAMSN1, IFNA1, OR8K1,
GIGYF2, ADA2, SMCO3, GXYLT2, STK32B, NOTCH2, RHBDD2, POT1, PLA2G12B, LSM8, NCAPD2, ABHD12B, MAP3K19, SPACA1, PCGF2, ZNF239, CAPZA3, PLCZ1, PLN, NLRP10, ZSCAN25, RIOX1, SLC24A4, IL21, WFDC10B,
MADD, LGSN, FMO4, MSR1, CILP2, CDC14A, PIPOX, LGALS3, GABRR3, AGXT, LIPI, OR6Q1, SCG3, TRIM64B, RIC3, ZNF830, ZC3HAV1, TMEM265, TMEM95, F9, SLAMF7, IFRD1, MYBPC3, CTSC, ATP5MG,
CHD4, OR2H1, CETN2, OR11A1, EIF2AK1, ACADM, UGT8, PNOC, CCL8, DUSP12, ARL6IP5, CLCN1, PYHIN1, GPX2, HHIP, OR4C16, RRP15, DEFB119, MSH6, PALS1, ZNF766, ADD3, KLHL18, TRMT2B, PACSIN3,
KRT71, BHMT2, ANKRD1, FZD6, ISOC1, COPS4, CSNK1A1, ZNF274, H1-4, ZYG11B, KLRK1, ODF2L, KRTAP25-1, MANEAL, ADAMTS5, RAPGEF2, FGB, TBC1D22B, RSBN1L, H1-7, GABRG2, RAD52, ERC1, DMBT1, ZNF324,
FTSJ1, VSIG2, SRARP, CLPB, CAMK2B, GOLGA8R, GOLGA8O, NPS, KLHL8, CTTNBP2, CCDC149, DEK, SPATA19, AKR1E2, PRIM1, VWA2, DEFB124, SEPTIN14, TAS2R19, ERMP1, GOLGA8B, IFT56, FBXO22, PRKCI, JPH4,
GNB1L, RTL10, DEFB125, WNT2, TMEM33, OR9G9, LTO1, ZNF705A, GDF3, NPHS2, GRAMD1B, ABCA6, SBF2, ST6GALNAC3, TMEM8B, VCY1B, EDC3, SEC61A1, CSHL1, CSH2, CSH1, TRIM4, DHX58, SLC9B1, CLEC4A,
CCDC28B, ZNF521, MRPS26, GAP43, CYP2C18, CARMIL1, LRIT2, IFIT1B, KMT5B, RACGAP1, FAM47B, NLGN4Y, IQCJ, SRY, ZNF266, TCEAL4, RAP1B, PRSS58, DPM1, N4BP3, ATP1B1, VEPH1, CCDC59, STRIT1, SLC35F2,
CRISP2, NR2E3, FRG2C, NPM2, TIMM50, PCDHA11, INPP5D, ARHGEF38, ZCCHC3, RBBP9, ZYX, BAALC, TMEM220, CCL4L2, GARIN2, B3GAT3, FOXP3, ERVV-2, FBLIM1, LCE7A, FABP6, PRB3, PLEKHF2, RPL41, NECTIN3,
KRTAP12-2, MRPL33, SH2D4B, GDPD4, TMEM272, BBLN, AADACL2, BBS10, AOAH, CLEC12B, ATP8B2, SMIM18, GGT6, ZNF276, MAGEA1, HCN3, SLC34A1, CREB1, BOD1L1, ALDH1A2, OR5T3, VEGFC, KRTAP10-6, SPATA31E1, GPR151,
MINDY4, TSHB, ETDC, UNC45A, XIRP2, NPTN, GPR78, REPS1, RAB14, ENPP5, SELENOM, RAD17, ASB9, TTC5, ENPP6, NLGN1, OR10J1, SSU72L1, SSU72L4, SMOC2, GCSAML, SPRR1A, ASB13, OR8H1, MRPS21,
LRRC53, LACRT, POFUT1, PLAGL2, CERCAM, TSSK1B, GZMH, CCNY, PDE8A, OR2M7, GORAB, OR2W3, TTR, SSX2, IPO4, NR5A2, SYT4, CKAP2, GYG1, KCNF1, TAB3, EIF3E, EMC2, TRPS1, SRMS,
KIAA0232, NPY, LHX2, TAF11L13, TAF11L3, UBE3D, CRYGD, KCTD16, LYVE1, CNGB1, WTAP, DNAJC18, ZMYND11, PDCD2L, GOLGA8Q, GOLGA8N, KRTAP1-4, MAPK8IP2, EBF1, GPR148, CD68, DMAC2, PPP3R2, BICD1, DNAI3,
POLK, OR51L1, TMEM273, PHF3, PHKB, FAM228A, TRMT10C, TDRD15, RASSF2, NPIPA8, TWNK, OTUD6A, TAF8, CCND3, SERPINA3, FNIP1, OR51B6, ZIC1, SYTL4, ACER1, CPED1, ALPK3, PRSS53, GRB7, FGF14,
KIF7, SKOR2, TIE1, FMO3, COA1, VPS25, MRPL19, DHX40, MICAL2, PLA2G5, MOGAT1, LAYN, AHSA1, VIPAS39, COL6A3, TFAP2E, CCDC71, CLCA2, PSMD11, FUT7, BRMS1L, MAB21L1, IRGQ, OR7A5, PAG1,
PURB, COMMD3-BMI1, CDC42, MTRFR, UBE2D1, CEP44, PRMT6, MMS22L, ANKRD22, MMP1, DSG4, STRA8, SNX25, MAGEB1, PDE6H, NEO1, HOXB3, HOXB6, LMOD1, ADCY1, FFAR3, BMP6, PCSK7, ARRDC4, TSSC4,
FRZB, FBXO47, FLRT3, CALML4, BZW1, TMEM126A, GCM1, ELP6, OGN, TEK, ERLN, CHRNB1, OR10P1, CCIN, FGF16, SLC9A8, CYTH4, MKLN1, USF3, CA7, PYDC1, RIDA, SLC37A3, COX16, EIF5AL1,
P2RX6, CAPSL, SPRR4, OR2T5, CRYGC, TEX14, IGBP1C, HABP2, TLR6, GJB4, RBL1, PDE6C, KRT38, IL17F, OR10A5, GABRA1, INSC, CCDC150, CTNNA2, PACRGL, RTF2, MDN1, TMPRSS13, COQ8B, ELMOD3,
RETSAT, CD1B, OTULINL, SLC39A1, GPR34, ZNF525, ZG16B, ATP6V0D2, RRH, PAXBP1, ASPA, MAPK6, MECR, SRD5A1, NSUN2, COL4A2, DAZAP1, CYP3A43, TAF2, NRG1, PPP1R8, CHRNA1, APOBEC3A_B, MED28, EPX,
MSMB, HERPUD2, HHLA2, FASTKD1, FRMPD2, CRNN, ZSCAN9, CAMK4, RGS20, DEFB110, ALDH5A1, SCGB2A2, RPL15, ZFP1, ALKBH3, LCE3A, OR4K15, GOSR1, MYH3, DRG2, OR51D1, GNG11, TBC1D15, CCDC47, RPS14,
FAM53A, RPL5, SPATA31H1, COMMD3, SCN2B, ZNF112, BRCA2, PDYN, L3MBTL3, COQ4, MYH8, POGZ, CCDC121, SRSF3, RPIA, EIF2AK3, PSEN2, TSSK2, ISL2, FBXO40, OR5B17, JADE3, RHAG, MLLT10, SLC27A6,
GARIN4, CDH12, AASS, LCE1C, GNL3L, DRD5, SH2D3C, ESPNL, ZNF785, TXNDC12, RNASEH1, P2RX7, FAM9B, TAS2R30, XKR7, KHDC1, PFN2, NFKB1, SRPX, SPANXN1, CHD8, AKAP9, SENP6, NOTCH2NLB, RAB3IL1,
RPS12, TNFSF10, RBMX, ZNF594, FTL, RB1CC1, HMGN4, HIGD1C, ZNF784, OR5AN1, DUSP22, HOXB7, SEMA3A, OSCAR, ALDH3A2, DNAH10, BIVM-ERCC5, BIVM, POGLUT2, AAMDC, NCOA1, HMOX1, CCDC179, DAGLB, HSPA1L,
TIMM17A, PGBD4, NCLN, UQCC3, MORN2, DHX57, RNF111, SLC26A7, SSX3, ZBTB38, TM4SF5, COX6C, HMOX2, SMIM31, TMEM92, FUT3, ATRNL1, INVS, FGF1, ACSL3, KCTD8, OR1C1, NOVA1, GPR45, SBDS

Link: https://ncbi.nlm.nih.gov/gene/340252
